Organism: Homo sapiens
Source: MSigDB 2026.2.Hs, Human Phenotype Ontology

Members (5):
COX10 DNM1L POLG PTCD3 SCP2

Set: HP_FOCAL_T2_HYPERINTENSE_THALAMIC_LESION
Focal T2 hyperintense thalamic lesion. A lighter than expected T2 signal on magnetic resonance imaging (MRI) of the thalamus. This term refers to a localized hyperintensity affecting a particular region of the thalamus. [https://orcid.org/0000-0002-0736-9199]
Exact source: HP:0012692
